B.arapa
Caenorhabditis elegans, Alliance of Genome Resources curated wild-type expression

post-embryonic cell of pedigree B.arapa

Identifier: WBbt:0007062
Parent terms: is a post-embryonic cell

Genes expressed here (1):
- lin-29 (C2H2-type domain-containing protein;Zinc finger transcription factor lin-29): (Nematoda Life Stage, immunohistochemistry) PMID:9986728
